anaphase-promoting complex
Homo sapiens, Harmonizome dataset GO Cellular Component Annotations

A ubiquitin ligase complex that degrades mitotic cyclins and anaphase inhibitory protein, thereby triggering sister chromatid separation and exit from mitosis. Substrate recognition by APC occurs through degradation signals, the most common of which is termed the Dbox degradation motif, originally discovered in cyclin B. (Gene Ontology, GO_0005680)

Link: http://amigo.geneontology.org/amigo/term/GO:0005680
Set type: cellular component
Association: gene-cellular component associations from curated gene annotations
Measurement: association by literature curation

Genes (21):
FZR1, ANAPC1, UBE2C, ANAPC4, ANAPC15, ANAPC11, CDC16, ANAPC10, MAD2L2, ANAPC7, CDC20, BUB1B, ANAPC5, ANAPC16, UBE2S, CDC23, ANAPC2, ANAPC13, CDC26, CUL7, CDC27
